# microtubule depolymerization

Organism: Homo sapiens
Source: Harmonizome dataset GO Biological Process Annotations 2025
Set type: biological process
Association: gene-biological process associations from curated gene annotations
Measurement: association by literature curation

The removal of tubulin heterodimers from one or both ends of a microtubule. (Gene Ontology, GO_0007019)

Genes (17):
CCSAP CKAP5 KATNB1 KIF14 KIF18A KIF18B KIF19 KIF24 KIF2A KIF2B KIF2C NCKAP5 NCKAP5L STMN1 STMN2 STMN3 STMN4

Link: http://amigo.geneontology.org/amigo/term/GO:0007019
